Compound: TRIFLUOPERAZINE
Species: Homo sapiens
Database: DGIdb

Targets (29):
- MAPK1 (mitogen-activated protein kinase 1): DTC
- LIPA (lipase A, lysosomal acid type): NCI
- CYP1A2 (cytochrome P450 family 1 subfamily A member 2): DTC, PharmGKB
- HTR2A (5-hydroxytryptamine receptor 2A): inhibitor; GuideToPharmacology
- USP1 (ubiquitin specific peptidase 1): DTC
- DRD1 (dopamine receptor D1): DTC
- EPM2A (EPM2A glucan phosphatase, laforin): PharmGKB
- CBX1 (chromobox 1): DTC
- CYP3A4 (cytochrome P450 family 3 subfamily A member 4): DTC
- SNAP91 (synaptosome associated protein 91): TTD
- RGS4 (regulator of G protein signaling 4): DTC
- CYP2D6 (cytochrome P450 family 2 subfamily D member 6 (gene/pseudogene)): DTC
- CAMK2B (calcium/calmodulin dependent protein kinase II beta): NCI
- ATXN2 (ataxin 2): DTC
- APOB (apolipoprotein B): NCI
- ADRA1A (adrenoceptor alpha 1A): TEND, TdgClinicalTrial
- CALY (calcyon neuron specific vesicular protein): TEND, TdgClinicalTrial
- THPO (thrombopoietin): DTC
- HTR2C (5-hydroxytryptamine receptor 2C): inhibitor; GuideToPharmacology
- HRH1 (histamine receptor H1): inhibitor; GuideToPharmacology
- CYP2C19 (cytochrome P450 family 2 subfamily C member 19): DTC
- GLP1R (glucagon like peptide 1 receptor): DTC
- AKT1 (AKT serine/threonine kinase 1): DTC
- CSF2 (colony stimulating factor 2): NCI
- RAD52 (RAD52 DNA repair protein): DTC
- DRD4 (dopamine receptor D4): inhibitor; GuideToPharmacology
- EHMT2 (euchromatic histone lysine methyltransferase 2): DTC
- TP53 (tumor protein p53): DTC, NCI
- DRD2 (dopamine receptor D2): inhibitor; GuideToPharmacology, TEND, TdgClinicalTrial
